Abnormal Bile Salt Level MP:0004774
Mus musculus, Enrichr library MGI Mammalian Phenotype Level 4 2024

Set type: genes associated with a phenotype
Resource: http://www.informatics.jax.org/

Genes (15):
Abcb11, Abcc3, Atp8b1, Cd4, Scp2, Cyp7a1, Cyp8b1, Hsd17b4, Nr0b2, Nr1h4, Nr5a2, Pctp, Slc10a2, Slc51a, Tlr4
